Organism: Mus musculus
Source: singleCellBase
Tissue: Splenocytes

Markers, PMID 32699843 (1):
- Sdc1 (syndecan 1)

Cell type: Plasmablasts, Splenocytes
Papers: An Agonistic Anti-CD137 Antibody Disrupts Lymphoid Follicle Structure and T-Cell-Dependent Antibody Responses
